Organism: Schizosaccharomyces pombe
Source: Gene Ontology annotations
Aspect: biological process
Evidence codes: IMP mutant phenotype

Genes annotated directly (1):
- cbf11 (DNA-binding transcription factor, CBF1/Su(H)/LAG-1 family Cbf11): involved in, IMP PMID:26366556

Further genes annotated to more specific terms (14):
duc1, pkp1, nem1, pof14, hhp2, scp1, scs2, sds23, nem2, sre1, iqw1, mga2, ppe1, scs22

GO term: regulation of lipid metabolic process
Any process that modulates the frequency, rate or extent of the chemical reactions and pathways involving lipids.
Identifier: GO:0019216
Synonyms: regulation of lipid metabolism
Parent terms: is a regulation of primary metabolic process
Regulates: regulates lipid metabolic process
Child terms with annotated genes: regulation of fatty acid metabolic process (2); regulation of steroid metabolic process (4); negative regulation of lipid metabolic process (8); positive regulation of lipid metabolic process (3); regulation of lipid biosynthetic process (12); regulation of phospholipid metabolic process (7)
